Organism: Mus musculus
Source: miEAA, GO Annotations indirect mature

microRNAs (11):
- mmu-miR-24-3p
- mmu-miR-3073a-3p
- mmu-miR-30a-5p
- mmu-miR-30b-5p
- mmu-miR-30c-5p
- mmu-miR-30d-5p
- mmu-miR-30e-5p
- mmu-miR-34b-3p
- mmu-miR-384-5p
- mmu-miR-449a-3p
- mmu-miR-654-3p

microRNA set: pyruvate catabolic process (GO:0042867)
